# synaptobrevin 2-SNAP-25-syntaxin-1a complex

Organism: Bos taurus
Source: Gene Ontology annotations
Aspect: cellular component
Evidence codes: IBA biological aspect of ancestor; IEA electronic annotation

A SNARE complex that contains synaptobrevin 2 (VAMP2), SNAP-25, and syntaxin 1a (or orthologs thereof).

Genes annotated directly (2):
- NAPA (NSF attachment protein alpha): part of, IBA
- NAPB (NSF attachment protein beta): part of, IEA; IBA

Identifier: GO:0070044
Parent terms: is a SNARE complex
